Organism: Rattus norvegicus
Source: Gene Ontology annotations
Aspect: biological process
Evidence codes: IBA biological aspect of ancestor; IDA direct assay; IEA electronic annotation; ISO sequence orthology; ISS sequence or structural similarity

Genes annotated directly (6):
- Brcc3dc (BRCA1/BRCA2-containing complex, subunit 3, domain containing): involved in, IEA
- Nek7 (NIMA-related kinase 7): involved in, ISS; IBA; ISO
- Atat1 (alpha tubulin acetyltransferase 1): acts upstream of or within, ISO
- Usp50 (ubiquitin specific peptidase 50): acts upstream of or within, ISO | involved in, IBA; IEA
- Mir21 (microRNA 21): involved in, IDA PMID:29084974
- Plcg2 (phospholipase C, gamma 2): acts upstream of or within, ISO

Genes annotated directly: involved in, IEA; ISO (12):
Adcy7, Btk, Ddx3x, Dhx33, Lats1, Lats2, Marchf5, Mark4, Mavs, Tlr6, Tlr9, Zdhhc5

Genes annotated directly: involved in, ISO (7):
- Ptpn22 (protein tyrosine phosphatase, non-receptor type 22)
- Stmp1 (short transmembrane mitochondrial protein 1)
- Zdhhc1 (zDHHC palmitoyltransferase 1)
- Gbp5 (guanylate binding protein 5)
- Gnas (GNAS complex locus)
- Casp4 (caspase 4)
- Casp1 (caspase 1)

Genes annotated directly: involved in, ISS; ISO (8):
- Cd36 (CD36 molecule)
- Cd36l1 (CD36 molecule like 1)
- Kcnk6 (potassium two pore domain channel subfamily K member 6)
- LOC134486712 (platelet glycoprotein 4-like)
- Mapk8 (mitogen-activated protein kinase 8)
- P2rx7 (purinergic receptor P2X 7)
- Ppp2ca (protein phosphatase 2 catalytic subunit alpha)
- Tlr4 (toll-like receptor 4)

Genes annotated directly: involved in, ISS; IEA; ISO (5):
Myd88, Casr, Prkd1, Or6a2, Brcc3

GO term: positive regulation of NLRP3 inflammasome complex assembly
Any process that activates or increases the frequency, rate or extent of NLRP3 inflammasome complex assembly.
Identifier: GO:1900227
Synonyms: activation of NALP3 inflammasome complex assembly; positive regulation of NALP3 inflammasome complex assembly; up regulation of NALP3 inflammasome complex assembly; up regulation of NLRP3 inflammasome complex assembly; up-regulation of NALP3 inflammasome complex assembly; up-regulation of NLRP3 inflammasome complex assembly
Parent terms: is a positive regulation of protein-containing complex assembly; is a regulation of NLRP3 inflammasome complex assembly; part of positive regulation of inflammasome-mediated signaling pathway
Regulates: positively regulates NLRP3 inflammasome complex assembly
